# tramp complex

Organism: Homo sapiens
Source: Harmonizome dataset COMPARTMENTS Text-mining Protein Localization Evidence Scores
Set type: cellular component
Association: protein-cellular component associations from automated text-mining of biomedical literature
Measurement: association by text-mining

A multiprotein complex having distributive polyadenylation activity of a variety of RNA substrates including hypomodified and incorrectly folded tRNAs, pre-snRNAs, pre-snoRNAs, incorrectly spliced or processed pre-mRNAs, cryptic unstable transcripts (CUTs), pre-rRNAs and rRNA fragments released as part of rRNA processing. In S. cerevisiae, the complex consists of either Pap2 (also known as Trf4) or Trf5, Air1 or Air2, and Mtr4, and is involved in RNA 3'-end processing and in RNA surveillance and quality control. (Gene Ontology, GO_0031499)

Genes (18):
- ZCCHC7 (zinc finger CCHC-type containing 7)
- TENT4A (terminal nucleotidyltransferase 4A)
- TENT4B (terminal nucleotidyltransferase 4B)
- NRDC (nardilysin convertase)
- DIS3 (DIS3 exosome endoribonuclease and 3'-5' exoribonuclease)
- UTP20 (UTP20 small subunit processome component)
- SNRNP200 (small nuclear ribonucleoprotein U5 subunit 200)
- XRN2 (5'-3' exoribonuclease 2)
- NAB2 (NGFI-A binding protein 2)
- PRPF3 (pre-mRNA processing factor 3)
- ARNT (aryl hydrocarbon receptor nuclear translocator)
- PABPN1 (poly(A) binding protein nuclear 1)
- NXF1 (nuclear RNA export factor 1)
- DDX19B (DEAD-box helicase 19B)
- AHR (aryl hydrocarbon receptor)
- HIF1A (hypoxia inducible factor 1 subunit alpha)
- TOP1 (DNA topoisomerase I)
- RNASEH2A (ribonuclease H2 subunit A)
